oxo-acid-lyase activity
Dictyostelium discoideum, Gene Ontology annotations

Catalysis of the cleavage of a C-C bond by other means than by hydrolysis or oxidation, of a 3-hydroxy acid.

Identifier: GO:0016833
Synonyms: oxo-acid lyase activity; oxoacid lyase activity
Parent terms: is a carbon-carbon lyase activity
Child terms with annotated genes: anthranilate synthase activity (1); hydroxymethylglutaryl-CoA lyase activity (1); isocitrate lyase activity (1)
Aspect: molecular function
Evidence codes: IEA electronic annotation

Genes annotated directly (1):
- hmgL (hydroxymethylglutaryl-CoA lyase): enables, IEA

Further genes annotated to more specific terms (2):
- DDB_G0273017 (isocitrate lyase)
- DDB_G0270028 (aldehyde dehydrogenase)
